Organism: Mus musculus
Source: miEAA, miRTarBase mature

microRNAs (1):
mmu-miR-19b-3p

microRNA set: Sntb2
